negative regulation of NF-kappaB transcription factor activity (GO:0032088)
Homo sapiens, miEAA, GO Annotations indirect mature

microRNAs (990):
hsa-miR-7977, hsa-miR-302d-3p, hsa-miR-518f-5p, hsa-miR-296-3p, hsa-miR-6866-3p, hsa-miR-31-5p, hsa-miR-1915-3p, hsa-miR-423-3p, hsa-miR-4723-3p, hsa-miR-7154-5p, hsa-miR-128-3p, hsa-miR-214-5p, hsa-miR-4753-5p, hsa-miR-891a-5p, hsa-miR-6893-5p, hsa-miR-6077, hsa-miR-3143, hsa-miR-127-5p, hsa-miR-3115, hsa-miR-452-3p, hsa-miR-4797-5p, hsa-miR-4291, hsa-miR-6860, hsa-miR-6766-5p, hsa-miR-4649-3p,
hsa-miR-937-5p, hsa-miR-766-3p, hsa-miR-548x-3p, hsa-miR-8062, hsa-miR-492, hsa-miR-548an, hsa-miR-6769a-5p, hsa-miR-7113-3p, hsa-miR-6771-3p, hsa-miR-3689c, hsa-miR-6833-3p, hsa-miR-6796-3p, hsa-miR-6734-3p, hsa-miR-1269b, hsa-miR-637, hsa-miR-518d-5p, hsa-miR-449a, hsa-miR-6770-5p, hsa-miR-4662b, hsa-miR-6809-3p, hsa-miR-19a-5p, hsa-miR-4789-5p, hsa-miR-30b-3p, hsa-miR-4710, hsa-miR-519c-5p,
hsa-miR-362-3p, hsa-miR-342-3p, hsa-miR-7851-3p, hsa-miR-130a-3p, hsa-miR-5688, hsa-miR-6830-3p, hsa-miR-4676-5p, hsa-miR-670-5p, hsa-miR-6780b-5p, hsa-miR-6764-5p, hsa-miR-4662a-3p, hsa-miR-662, hsa-miR-4786-5p, hsa-miR-15a-5p, hsa-miR-4281, hsa-miR-455-3p, hsa-miR-6758-3p, hsa-miR-346, hsa-miR-6894-5p, hsa-miR-4684-5p, hsa-miR-425-5p, hsa-miR-4645-5p, hsa-miR-593-3p, hsa-miR-3922-5p, hsa-miR-6726-5p,
hsa-miR-548e-5p, hsa-miR-5189-5p, hsa-miR-200b-3p, hsa-miR-6089, hsa-miR-4651, hsa-miR-6805-5p, hsa-miR-196b-5p, hsa-miR-663a, hsa-miR-5007-5p, hsa-let-7g-5p, hsa-miR-5197-3p, hsa-miR-4725-3p, hsa-miR-2682-3p, hsa-miR-6079, hsa-miR-6777-5p, hsa-miR-4505, hsa-miR-7111-3p, hsa-let-7b-5p, hsa-miR-27b-3p, hsa-miR-142-3p, hsa-miR-519d-3p, hsa-miR-6883-5p, hsa-miR-4300, hsa-miR-130b-5p, hsa-miR-3907,
hsa-miR-193b-3p, hsa-miR-7159-3p, hsa-miR-451b, hsa-miR-186-3p, hsa-miR-3921, hsa-miR-6885-3p, hsa-miR-3925-3p, hsa-miR-629-5p, hsa-miR-141-3p, hsa-miR-345-5p, hsa-miR-3175, hsa-miR-4694-5p, hsa-miR-4671-5p, hsa-miR-4426, hsa-miR-520c-5p, hsa-miR-6732-3p, hsa-miR-497-5p, hsa-miR-7110-5p, hsa-miR-33a-5p, hsa-miR-4284, hsa-miR-605-5p, hsa-miR-371b-5p, hsa-miR-6500-3p, hsa-miR-8065, hsa-miR-4528,
hsa-miR-5696, hsa-miR-5692a, hsa-miR-520a-3p, hsa-miR-4658, hsa-miR-30c-2-3p, hsa-miR-548am-5p, hsa-miR-3183, hsa-miR-7155-5p, hsa-miR-5691, hsa-miR-548am-3p, hsa-miR-3657, hsa-miR-7856-5p, hsa-miR-192-5p, hsa-miR-744-5p, hsa-miR-495-5p, hsa-miR-545-5p, hsa-miR-6887-5p, hsa-miR-6843-3p, hsa-miR-3675-3p, hsa-miR-29a-5p, hsa-miR-106a-5p, hsa-miR-6817-3p, hsa-miR-515-5p, hsa-miR-1302, hsa-miR-520f-3p,
hsa-miR-1262, hsa-miR-548o-5p, hsa-miR-7845-5p, hsa-miR-6825-5p, hsa-miR-7108-3p, hsa-let-7a-5p, hsa-miR-548ah-3p, hsa-miR-8061, hsa-miR-486-3p, hsa-miR-548as-5p, hsa-miR-365a-3p, hsa-miR-6511a-5p, hsa-miR-181c-5p, hsa-miR-210-3p, hsa-miR-555, hsa-miR-221-5p, hsa-miR-340-5p, hsa-miR-6736-5p, hsa-miR-16-2-3p, hsa-miR-770-5p, hsa-miR-574-5p, hsa-miR-107, hsa-miR-2355-5p, hsa-miR-4668-5p, hsa-miR-6499-3p,
hsa-miR-3127-3p, hsa-miR-4757-5p, hsa-miR-7161-5p, hsa-miR-100-5p, hsa-miR-421, hsa-miR-32-5p, hsa-miR-765, hsa-miR-125b-5p, hsa-miR-4720-5p, hsa-miR-519b-5p, hsa-miR-6848-3p, hsa-miR-526a-5p, hsa-miR-769-3p, hsa-miR-541-3p, hsa-miR-6821-3p, hsa-miR-1825, hsa-miR-6746-5p, hsa-miR-186-5p, hsa-miR-759, hsa-miR-4428, hsa-miR-519a-5p, hsa-miR-548ae-5p, hsa-miR-302d-5p, hsa-miR-215-5p, hsa-miR-6720-5p,
hsa-miR-22-3p, hsa-miR-545-3p, hsa-miR-384, hsa-miR-568, hsa-miR-181a-5p, hsa-miR-502-5p, hsa-miR-4486, hsa-miR-372-3p, hsa-miR-548h-5p, hsa-miR-4653-3p, hsa-miR-512-3p, hsa-miR-6827-3p, hsa-miR-1269a, hsa-miR-3977, hsa-miR-1321, hsa-miR-8485, hsa-miR-3941, hsa-miR-3165, hsa-miR-302b-3p, hsa-miR-518e-5p, hsa-miR-4438, hsa-miR-1914-3p, hsa-miR-582-5p, hsa-miR-1233-3p, hsa-miR-6827-5p,
hsa-miR-4423-5p, hsa-miR-507, hsa-miR-4522, hsa-miR-367-3p, hsa-miR-6877-3p, hsa-miR-1296-3p, hsa-miR-764, hsa-miR-3150a-3p, hsa-miR-135b-5p, hsa-miR-4256, hsa-miR-6754-5p, hsa-miR-5088-3p, hsa-miR-132-3p, hsa-miR-612, hsa-miR-520h, hsa-miR-549a-3p, hsa-miR-520g-3p, hsa-miR-6818-3p, hsa-miR-182-5p, hsa-miR-373-5p, hsa-miR-3616-5p, hsa-miR-1183, hsa-miR-8081, hsa-miR-548i, hsa-miR-654-5p,
hsa-miR-647, hsa-miR-224-3p, hsa-miR-548f-5p, hsa-miR-135a-3p, hsa-miR-4707-3p, hsa-miR-519b-3p, hsa-miR-488-5p, hsa-miR-29c-3p, hsa-miR-4476, hsa-let-7e-5p, hsa-miR-4257, hsa-miR-6124, hsa-miR-6501-5p, hsa-miR-5702, hsa-miR-548az-5p, hsa-miR-664b-3p, hsa-miR-4717-3p, hsa-miR-3681-3p, hsa-miR-6772-5p, hsa-miR-4779, hsa-miR-497-3p, hsa-miR-5683, hsa-miR-3150b-3p, hsa-miR-6867-3p, hsa-miR-5591-5p,
hsa-miR-4659b-3p, hsa-miR-3202, hsa-miR-17-5p, hsa-miR-2278, hsa-miR-6781-5p, hsa-miR-4725-5p, hsa-miR-6874-3p, hsa-miR-617, hsa-miR-6780a-5p, hsa-miR-6805-3p, hsa-miR-1281, hsa-miR-4727-3p, hsa-miR-520b-3p, hsa-miR-21-5p, hsa-miR-548ar-5p, hsa-miR-4673, hsa-miR-4508, hsa-miR-6756-3p, hsa-miR-4701-5p, hsa-miR-5700, hsa-miR-5093, hsa-miR-363-5p, hsa-miR-5571-5p, hsa-miR-3680-3p, hsa-miR-450a-1-3p,
hsa-miR-4678, hsa-miR-6790-3p, hsa-miR-569, hsa-miR-659-5p, hsa-miR-586, hsa-miR-6814-5p, hsa-miR-3158-5p, hsa-miR-6785-5p, hsa-miR-4784, hsa-miR-146a-3p, hsa-miR-603, hsa-miR-548at-3p, hsa-miR-4487, hsa-miR-624-3p, hsa-miR-449b-5p, hsa-miR-5011-5p, hsa-miR-2115-5p, hsa-miR-543, hsa-miR-6768-3p, hsa-miR-6885-5p, hsa-miR-491-5p, hsa-miR-124-3p, hsa-miR-3191-3p, hsa-miR-608, hsa-miR-4772-3p,
hsa-miR-4258, hsa-miR-6884-5p, hsa-miR-532-3p, hsa-miR-6868-3p, hsa-miR-548at-5p, hsa-miR-200c-5p, hsa-miR-106b-5p, hsa-miR-8058, hsa-miR-2467-5p, hsa-miR-4635, hsa-miR-525-3p, hsa-miR-548au-3p, hsa-miR-646, hsa-miR-7844-5p, hsa-miR-939-3p, hsa-miR-6504-3p, hsa-miR-4728-5p, hsa-miR-922, hsa-miR-4252, hsa-miR-324-3p, hsa-miR-542-3p, hsa-miR-199b-5p, hsa-miR-3140-3p, hsa-miR-940, hsa-miR-216b-5p,
hsa-miR-942-5p, hsa-miR-548bb-5p, hsa-miR-548w, hsa-miR-6887-3p, hsa-miR-520g-5p, hsa-miR-18a-5p, hsa-miR-1285-3p, hsa-miR-767-5p, hsa-miR-320a-3p, hsa-miR-23c, hsa-miR-412-3p, hsa-miR-5194, hsa-miR-5196-5p, hsa-miR-3614-5p, hsa-miR-377-5p, hsa-miR-141-5p, hsa-miR-190a-3p, hsa-miR-619-5p, hsa-miR-580-5p, hsa-miR-183-5p, hsa-miR-6769b-3p, hsa-miR-218-5p, hsa-miR-3667-3p, hsa-miR-6777-3p, hsa-miR-1245b-3p,
hsa-miR-4485-5p, hsa-miR-766-5p, hsa-miR-527, hsa-miR-4502, hsa-miR-920, hsa-miR-4526, hsa-miR-208b-5p, hsa-miR-381-3p, hsa-miR-6776-5p, hsa-miR-6076, hsa-miR-302b-5p, hsa-miR-548aq-5p, hsa-miR-5699-3p, hsa-miR-519e-5p, hsa-miR-6731-5p, hsa-miR-1225-3p, hsa-miR-6501-3p, hsa-miR-6511b-5p, hsa-miR-411-5p, hsa-miR-567, hsa-miR-548g-3p, hsa-miR-579-3p, hsa-miR-9-3p, hsa-miR-6507-5p, hsa-miR-548aq-3p,
hsa-miR-194-3p, hsa-miR-1200, hsa-miR-301a-5p, hsa-miR-98-5p, hsa-miR-6864-3p, hsa-miR-4295, hsa-miR-1205, hsa-miR-6791-3p, hsa-miR-6881-3p, hsa-miR-152-3p, hsa-miR-7161-3p, hsa-miR-6795-5p, hsa-miR-1260b, hsa-miR-6842-5p, hsa-miR-1246, hsa-miR-4696, hsa-miR-496, hsa-miR-8073, hsa-miR-4713-5p, hsa-miR-557, hsa-miR-4652-5p, hsa-miR-876-3p, hsa-miR-4756-5p, hsa-miR-500a-3p, hsa-miR-1343-5p,
hsa-miR-187-5p, hsa-miR-4793-3p, hsa-miR-1293, hsa-miR-302c-5p, hsa-miR-3121-5p, hsa-miR-4659a-3p, hsa-miR-5582-3p, hsa-miR-365b-3p, hsa-miR-6829-3p, hsa-miR-6510-3p, hsa-miR-873-3p, hsa-miR-6855-5p, hsa-miR-4455, hsa-miR-148a-5p, hsa-miR-197-3p, hsa-miR-6832-3p, hsa-miR-6826-5p, hsa-miR-485-5p, hsa-miR-548d-5p, hsa-miR-96-5p, hsa-miR-454-3p, hsa-miR-2681-5p, hsa-miR-302e, hsa-miR-3194-5p, hsa-miR-223-3p,
hsa-let-7f-2-3p, hsa-miR-518a-5p, hsa-miR-7157-5p, hsa-miR-3142, hsa-miR-6086, hsa-miR-374a-5p, hsa-miR-600, hsa-miR-4760-5p, hsa-miR-519c-3p, hsa-miR-195-5p, hsa-miR-548aj-5p, hsa-miR-3664-5p, hsa-miR-558, hsa-miR-676-5p, hsa-miR-1234-3p, hsa-miR-7160-5p, hsa-miR-150-5p, hsa-miR-4298, hsa-miR-573, hsa-miR-4430, hsa-miR-3936, hsa-miR-548b-3p, hsa-miR-548j-3p, hsa-miR-4703-3p, hsa-miR-1252-5p,
hsa-miR-195-3p, hsa-miR-200c-3p, hsa-miR-122-5p, hsa-miR-3192-5p, hsa-miR-6797-3p, hsa-miR-4799-3p, hsa-miR-4701-3p, hsa-miR-1277-5p, hsa-miR-4520-2-3p, hsa-miR-188-5p, hsa-miR-361-3p, hsa-miR-328-5p, hsa-miR-4670-3p, hsa-miR-6836-3p, hsa-miR-1184, hsa-miR-500a-5p, hsa-miR-196a-5p, hsa-miR-1224-3p, hsa-miR-138-5p, hsa-miR-2467-3p, hsa-miR-548ay-3p, hsa-miR-6845-3p, hsa-miR-495-3p, hsa-miR-4729, hsa-miR-6509-3p,
hsa-miR-6781-3p, hsa-miR-6861-5p, hsa-miR-6514-5p, hsa-miR-6779-5p, hsa-miR-520d-3p, hsa-miR-3124-3p, hsa-miR-383-3p, hsa-miR-34a-5p, hsa-miR-1297, hsa-miR-181d-5p, hsa-miR-4692, hsa-miR-25-3p, hsa-miR-3658, hsa-miR-4271, hsa-miR-548ap-3p, hsa-miR-484, hsa-miR-133b, hsa-miR-6756-5p, hsa-miR-200b-5p, hsa-miR-5580-3p, hsa-miR-6857-5p, hsa-miR-744-3p, hsa-miR-6515-3p, hsa-miR-548au-5p, hsa-miR-6740-3p,
hsa-miR-6747-5p, hsa-miR-302a-3p, hsa-miR-17-3p, hsa-miR-6847-5p, hsa-miR-217-5p, hsa-miR-6512-3p, hsa-miR-7151-3p, hsa-miR-6807-3p, hsa-miR-362-5p, hsa-miR-7110-3p, hsa-miR-4293, hsa-miR-1185-1-3p, hsa-miR-512-5p, hsa-miR-6729-5p, hsa-miR-204-3p, hsa-miR-4482-3p, hsa-miR-6788-5p, hsa-miR-4433a-3p, hsa-miR-548aj-3p, hsa-miR-664a-5p, hsa-miR-6838-5p, hsa-miR-4255, hsa-miR-640, hsa-miR-939-5p, hsa-miR-3140-5p,
hsa-miR-4669, hsa-miR-4534, hsa-miR-505-3p, hsa-miR-935, hsa-miR-559, hsa-miR-4695-5p, hsa-miR-1229-5p, hsa-miR-5694, hsa-miR-2110, hsa-miR-222-3p, hsa-miR-3934-3p, hsa-miR-4762-3p, hsa-miR-1305, hsa-miR-885-5p, hsa-miR-20a-5p, hsa-miR-338-3p, hsa-miR-10b-5p, hsa-miR-6811-5p, hsa-miR-4747-5p, hsa-miR-5588-5p, hsa-miR-30c-1-3p, hsa-miR-5090, hsa-miR-522-5p, hsa-miR-18a-3p, hsa-miR-548u,
hsa-miR-335-5p, hsa-miR-9-5p, hsa-miR-541-5p, hsa-miR-892c-3p, hsa-miR-221-3p, hsa-miR-431-5p, hsa-miR-329-3p, hsa-miR-633, hsa-miR-5089-5p, hsa-miR-93-5p, hsa-miR-3148, hsa-miR-2054, hsa-miR-3187-5p, hsa-miR-551b-5p, hsa-miR-548n, hsa-miR-5003-3p, hsa-miR-4731-5p, hsa-miR-206, hsa-miR-877-3p, hsa-miR-103a-3p, hsa-miR-3664-3p, hsa-miR-665, hsa-miR-1252-3p, hsa-miR-548y, hsa-miR-196a-3p,
hsa-miR-4279, hsa-miR-3685, hsa-miR-4691-5p, hsa-miR-4530, hsa-miR-4722-5p, hsa-miR-3689a-3p, hsa-miR-34b-3p, hsa-miR-6795-3p, hsa-miR-5586-5p, hsa-miR-548ak, hsa-miR-627-3p, hsa-miR-4493, hsa-miR-4474-5p, hsa-miR-6837-3p, hsa-miR-642a-5p, hsa-miR-199a-5p, hsa-miR-6784-5p, hsa-miR-4751, hsa-miR-6867-5p, hsa-miR-6780a-3p, hsa-miR-548v, hsa-miR-3170, hsa-miR-3689b-3p, hsa-miR-93-3p, hsa-miR-6513-3p,
hsa-miR-126-5p, hsa-miR-7109-5p, hsa-miR-6890-3p, hsa-miR-4777-5p, hsa-miR-424-5p, hsa-miR-23a-3p, hsa-miR-4320, hsa-miR-3926, hsa-miR-27a-3p, hsa-miR-511-5p, hsa-miR-4484, hsa-miR-148b-5p, hsa-miR-6778-5p, hsa-miR-6792-3p, hsa-miR-4659a-5p, hsa-miR-498-5p, hsa-miR-6873-3p, hsa-miR-4685-3p, hsa-miR-3660, hsa-miR-548av-3p, hsa-miR-6516-5p, hsa-miR-548t-5p, hsa-miR-211-3p, hsa-miR-24-3p, hsa-miR-382-5p,
hsa-miR-548c-3p, hsa-miR-5590-5p, hsa-miR-3672, hsa-miR-6747-3p, hsa-miR-6090, hsa-miR-3132, hsa-miR-6888-5p, hsa-miR-4639-3p, hsa-miR-3612, hsa-miR-6080, hsa-miR-508-5p, hsa-miR-8089, hsa-miR-34a-3p, hsa-miR-1179, hsa-miR-548ae-3p, hsa-miR-6783-5p, hsa-miR-130a-5p, hsa-miR-548ah-5p, hsa-miR-4314, hsa-miR-92a-3p, hsa-miR-548c-5p, hsa-miR-3184-5p, hsa-miR-605-3p, hsa-miR-4781-3p, hsa-miR-1910-3p,
hsa-miR-4287, hsa-miR-3976, hsa-miR-4524b-3p, hsa-let-7c-5p, hsa-miR-223-5p, hsa-miR-1273h-5p, hsa-miR-3913-3p, hsa-miR-4638-5p, hsa-miR-205-3p, hsa-miR-3927-5p, hsa-miR-6858-3p, hsa-miR-4504, hsa-miR-92a-2-5p, hsa-miR-4793-5p, hsa-miR-6876-5p, hsa-miR-4668-3p, hsa-miR-519a-3p, hsa-miR-4667-5p, hsa-miR-6807-5p, hsa-miR-4666b, hsa-miR-3064-5p, hsa-miR-4478, hsa-miR-6745, hsa-miR-892c-5p, hsa-miR-523-5p,
hsa-miR-4421, hsa-miR-4700-3p, hsa-miR-183-3p, hsa-miR-20b-5p, hsa-miR-3688-3p, hsa-miR-548b-5p, hsa-miR-4441, hsa-miR-4794, hsa-miR-4646-5p, hsa-miR-5787, hsa-miR-23b-3p, hsa-miR-3178, hsa-miR-6799-5p, hsa-miR-4700-5p, hsa-miR-6744-3p, hsa-miR-4768-3p, hsa-miR-216a-5p, hsa-miR-887-5p, hsa-miR-6752-5p, hsa-miR-126-3p, hsa-miR-3659, hsa-miR-3185, hsa-miR-548g-5p, hsa-miR-181a-2-3p, hsa-miR-510-5p,
hsa-miR-490-3p, hsa-miR-3160-3p, hsa-miR-6765-5p, hsa-miR-5571-3p, hsa-miR-3913-5p, hsa-miR-3122, hsa-miR-4529-3p, hsa-miR-4469, hsa-miR-3937, hsa-miR-92b-3p, hsa-miR-19b-3p, hsa-miR-6126, hsa-miR-1251-3p, hsa-miR-208a-5p, hsa-miR-301b-5p, hsa-miR-331-3p, hsa-miR-6840-3p, hsa-miR-4653-5p, hsa-miR-3666, hsa-miR-340-3p, hsa-miR-6869-5p, hsa-miR-155-5p, hsa-miR-301a-3p, hsa-miR-520e-3p, hsa-miR-1827,
hsa-miR-561-5p, hsa-miR-6732-5p, hsa-miR-6741-3p, hsa-miR-3667-5p, hsa-miR-3126-3p, hsa-miR-7515, hsa-miR-4422, hsa-miR-450b-5p, hsa-miR-128-1-5p, hsa-miR-16-5p, hsa-miR-6742-3p, hsa-miR-6832-5p, hsa-miR-3154, hsa-miR-548ad-5p, hsa-miR-146a-5p, hsa-miR-149-5p, hsa-miR-301b-3p, hsa-miR-548j-5p, hsa-miR-548t-3p, hsa-miR-6782-3p, hsa-miR-326, hsa-miR-6826-3p, hsa-miR-514a-3p, hsa-miR-4753-3p, hsa-miR-622,
hsa-miR-3123, hsa-miR-433-3p, hsa-miR-6749-3p, hsa-miR-548as-3p, hsa-miR-5009-5p, hsa-miR-4755-3p, hsa-miR-143-5p, hsa-miR-4645-3p, hsa-miR-520c-3p, hsa-miR-133a-3p, hsa-miR-4450, hsa-miR-1468-3p, hsa-miR-1298-5p, hsa-miR-3133, hsa-miR-324-5p, hsa-miR-129-5p, hsa-miR-548ab, hsa-miR-378a-5p, hsa-miR-2276-5p, hsa-miR-629-3p, hsa-miR-488-3p, hsa-miR-1206, hsa-miR-519d-5p, hsa-miR-10a-5p, hsa-miR-6819-3p,
hsa-miR-514b-3p, hsa-miR-19a-3p, hsa-miR-1226-3p, hsa-miR-548aw, hsa-miR-335-3p, hsa-miR-4323, hsa-miR-6505-3p, hsa-miR-26b-5p, hsa-miR-6828-5p, hsa-miR-200a-3p, hsa-miR-339-5p, hsa-miR-6848-5p, hsa-miR-6856-5p, hsa-miR-3129-3p, hsa-miR-548m, hsa-miR-8068, hsa-miR-128-2-5p, hsa-miR-3652, hsa-miR-1185-2-3p, hsa-miR-4768-5p, hsa-miR-5587-3p, hsa-miR-6846-5p, hsa-miR-1233-5p, hsa-miR-1272, hsa-miR-7106-5p,
hsa-miR-219a-1-3p, hsa-miR-6719-3p, hsa-miR-188-3p, hsa-miR-7154-3p, hsa-miR-4742-5p, hsa-miR-146b-5p, hsa-miR-5197-5p, hsa-miR-4483, hsa-miR-145-5p, hsa-miR-4739, hsa-miR-650, hsa-miR-548ap-5p, hsa-miR-3613-3p, hsa-miR-5586-3p, hsa-miR-3156-3p, hsa-miR-1304-3p, hsa-miR-7850-5p, hsa-miR-372-5p, hsa-miR-197-5p, hsa-miR-615-3p, hsa-miR-6752-3p, hsa-miR-1245b-5p, hsa-miR-205-5p, hsa-miR-330-3p, hsa-miR-6760-3p,
hsa-miR-6892-3p, hsa-miR-144-3p, hsa-miR-548d-3p, hsa-miR-6730-3p, hsa-miR-6895-3p, hsa-miR-4712-5p, hsa-miR-7-5p, hsa-miR-3609, hsa-miR-5581-5p, hsa-miR-6775-5p, hsa-miR-552-3p, hsa-miR-423-5p, hsa-miR-4778-3p, hsa-miR-6738-5p, hsa-miR-30b-5p, hsa-miR-661, hsa-miR-6769b-5p, hsa-miR-548a-5p, hsa-miR-4286, hsa-miR-140-3p, hsa-miR-375-3p, hsa-miR-548x-5p, hsa-miR-4514, hsa-miR-6754-3p, hsa-miR-3920,
hsa-miR-1976, hsa-miR-3925-5p, hsa-miR-3934-5p, hsa-miR-3194-3p, hsa-miR-135a-5p, hsa-miR-9500, hsa-miR-4724-5p, hsa-miR-7107-5p, hsa-miR-4776-3p, hsa-miR-204-5p, hsa-miR-3679-3p, hsa-miR-4465, hsa-miR-7-1-3p, hsa-miR-6889-5p, hsa-miR-95-5p, hsa-miR-6875-3p, hsa-miR-6790-5p, hsa-miR-6804-5p, hsa-miR-26a-5p, hsa-miR-1247-3p, hsa-miR-203a-5p, hsa-miR-6801-5p, hsa-miR-4310, hsa-miR-193b-5p, hsa-miR-216a-3p,
hsa-miR-6859-3p, hsa-miR-522-3p, hsa-miR-3188, hsa-miR-3662, hsa-miR-137-3p, hsa-miR-4270, hsa-miR-1470, hsa-miR-142-5p, hsa-miR-4533, hsa-miR-6842-3p, hsa-miR-548ay-5p, hsa-miR-4297, hsa-miR-149-3p, hsa-miR-1304-5p, hsa-miR-6808-5p, hsa-miR-1236-3p, hsa-miR-526b-3p, hsa-miR-513a-5p, hsa-miR-548aa, hsa-miR-3149, hsa-miR-30e-3p, hsa-miR-552-5p, hsa-miR-7975, hsa-miR-4736, hsa-miR-4698,
hsa-miR-8082, hsa-miR-328-3p, hsa-miR-4324, hsa-miR-5583-5p, hsa-miR-302c-3p, hsa-miR-3134, hsa-miR-371a-5p, hsa-miR-330-5p, hsa-miR-4647, hsa-miR-3135b, hsa-miR-4649-5p, hsa-miR-6748-5p, hsa-miR-4659b-5p, hsa-miR-6504-5p, hsa-miR-6849-3p, hsa-miR-373-3p, hsa-miR-3144-5p, hsa-miR-548s, hsa-miR-1-3p, hsa-miR-4667-3p, hsa-miR-125a-3p, hsa-miR-6810-5p, hsa-miR-582-3p, hsa-miR-200a-5p, hsa-miR-8085,
hsa-miR-4709-3p, hsa-miR-6513-5p, hsa-miR-6778-3p, hsa-miR-4640-3p, hsa-miR-6506-5p, hsa-miR-29a-3p, hsa-miR-6761-5p, hsa-miR-3929, hsa-miR-5584-3p, hsa-miR-15b-5p, hsa-miR-3152-5p, hsa-miR-155-3p, hsa-miR-29b-3p, hsa-miR-214-3p, hsa-miR-891b, hsa-miR-429, hsa-miR-4642, hsa-miR-1207-3p, hsa-miR-5589-5p, hsa-miR-7-2-3p, hsa-miR-203a-3p, hsa-miR-3975, hsa-miR-630, hsa-miR-194-5p, hsa-miR-6763-5p,
hsa-miR-769-5p, hsa-miR-211-5p, hsa-miR-3190-5p, hsa-miR-125a-5p, hsa-miR-181b-5p, hsa-miR-146b-3p, hsa-miR-1228-3p, hsa-miR-6734-5p, hsa-miR-4714-5p, hsa-miR-4301, hsa-miR-1260a, hsa-miR-575, hsa-miR-616-5p, hsa-miR-6758-5p, hsa-miR-130b-3p
